# 18849563-SuppTable4

Organism: Homo sapiens
Source: Harmonizome dataset GeneSigDB Published Gene Signatures
Set type: PubMedID
Association: gene-PubMedID associations by PubMedID of publication reporting gene signature
Measurement: association by data aggregation

Genes (74):
ABHD6, ADAMDEC1, ADCYAP1, AMIGO2, ANKRD6, APBB2, APOBEC1, ARHGEF12, ATXN3, AUNIP, BUB1, CHRNB3, COL10A1, CR1, DLC1, EI24, ELP1, GOLGA8B, GPR52, GTF2H2C, H2AJ, HHEX, HMGN3, HPGD, IFT20,
IGHG1, IL24, KANK3, KIT, KLHDC10, KLHL22, KPNA1, LARP7, LGALS8, LMAN1L, LRP5, LTBP4, LUC7L3, MCUR1, MECP2, MIR568, MS4A1, MTARC2, MYT1, NAA35, NSMCE4A, NT5C1B-RDH14, PGA5, PNISR, PPP1R3C,
PPP3CC, PTCH1, PYHIN1, PYROXD1, QKI, RBBP6, RCBTB1, RHOT1, RUNX1T1, SEPHS1, SH3GL3, SLC12A3, SLC2A3, SOX4, SPAM1, TNFSF18, UBTF, WBP4, ZNF177, ZNF204P, ZNF23, ZNF248, ZNF302, ZNF44

Study: PMID:18849563
Link: http://genesigdb.org/genesigdb/signaturedetail.jsp?signatureId=18849563-SuppTable4
